# Fasciculation

Organism: Rattus norvegicus
Source: Rat Genome Database disease ontology annotations
Evidence codes: ISO sequence orthology

Involuntary contraction of the muscle fibers innervated by a motor unit. Fasciculations may be visualized as a muscle twitch or dimpling under the skin, but usually do not generate sufficient force to move a limb. They may represent a benign condition or occur as a manifestation of MOTOR NEURON DISEASE or PERIPHERAL NERVOUS SYSTEM DISEASES. (Adams et al., Principles of Neurology, 6th ed, p1294)

Genes annotated directly (9):
- Tfg (trafficking from ER to golgi regulator): ISO from ClinVar PMID:22883144
- Kcna1 (potassium voltage-gated channel subfamily A member 1): ISO from ClinVar PMID:28492532
- Unc13a (unc-13 homolog A): ISO from ClinVar PMID:25741868
- Alg2 (ALG2, alpha-1,3/1,6-mannosyltransferase): ISO from ClinVar PMID:25741868
- Sod1 (superoxide dismutase 1): ISO from ClinVar PMID:11676987
- Scn8a (sodium voltage-gated channel alpha subunit 8): ISO from ClinVar
- Tardbp (TAR DNA binding protein): ISO from ClinVar PMID:18309045
- Bche (butyrylcholinesterase): ISO from CTD PMID:6465587
- Trpv4 (transient receptor potential cation channel, subfamily V, member 4): ISO from ClinVar PMID:28492532

Identifier: DOID:9001745
Synonyms: Benign Fasciculation; Fasciculations; Muscular Fasciculation; Skeletal Muscle Fasciculation; Tongue Fasciculation
Parent terms: is a Neuromuscular Manifestations
